respiratory system inflammation
Mus musculus, Mouse Genome Informatics, Mammalian Phenotype annotations of single-gene genotypes

local accumulation of fluid, plasma proteins, and leukocytes in the respiratory system

Identifier: MP:0002405
Parent terms: is a increased inflammatory response; is a abnormal respiratory system physiology
Child terms with annotated genes: lung inflammation (176); nasal inflammation (13); sinus inflammation (12); trachea inflammation (2); pleuritis (3)

Genes whose perturbation gives this phenotype (19):
- Ak7 (adenylate kinase 7): Ak7<Tg(tetO-Hmox1)67Sami>/Ak7<Tg(tetO-Hmox1)67Sami> PMID:18776131
- Cd300lf (CD300 molecule like family member F): Cd300lf<tm1Toki>/Cd300lf<tm1Toki> PMID:23123064
- Crlf2 (cytokine receptor-like factor 2): Crlf2<tm1Jni>/Crlf2<tm1Jni> PMID:22585305
- Cysltr1 (cysteinyl leukotriene receptor 1): Cysltr1<tm1Ykn>/Cysltr1<tm1Ykn> PMID:14970333
- Foxa2 (forkhead box A2): Foxa2<tm1.1Khk>/Foxa2<+> PMID:30923168
- Foxp3 (forkhead box P3): Foxp3<tm1Tch>/Y PMID:16275384
- Havcr1 (hepatitis A virus cellular receptor 1): Havcr1<tm1Vlcg>/Havcr1<tm1Vlcg> PMID:22144095
- Il4ra (interleukin 4 receptor, alpha): Il4ra<tm1Tch>/Il4ra<tm1Tch> PMID:14557412; Il4ra<tm2Tch>/Il4ra<tm2Tch> PMID:19770271
- Itgb6 (integrin beta 6): Itgb6<tm1Des>/Itgb6<tm1Des> PMID:8666675; Itgb6<tm1Des>/Itgb6<tm1Des> PMID:9761761
- Ltc4s (leukotriene C4 synthase): Ltc4s<tm1Blam>/Ltc4s<tm1Blam> PMID:14970333
- Mecom (MDS1 and EVI1 complex locus): Mecom<Jbo>/Mecom<+> PMID:17029558
- Muc5b (mucin 5, subtype B, tracheobronchial): Muc5b<tm1.2Evns>/Muc5b<tm1.2Evns> PMID:24317696
- Prg2 (proteoglycan 2, bone marrow): Prg2<tm1Nal>/Prg2<tm1Nal> PMID:11067904
- Ptgdr (prostaglandin D receptor): Ptgdr<tm1Sna>/Ptgdr<tm1Sna> PMID:10720327
- Serpina1: Serpina1<em#Chmu>/Serpina1<em#Chmu> PMID:29453277
- Serpine1 (serine (or cysteine) peptidase inhibitor, clade E, member 1): Serpine1<tm1Mlg>/Serpine1<tm1Mlg> PMID:11104787
- Tbx21 (T-box 21): Tbx21<tm1Glm>/Tbx21<tm1Glm> PMID:11786643
- Traf3ip2 (TRAF3 interacting protein 2): Traf3ip2<tm1.1Lix>/Traf3ip2<tm1.1Lix> PMID:15485634
- Tslp (thymic stromal lymphopoietin): Tslp<tm1(KOMP)Vlcg>/Tslp<tm1(KOMP)Vlcg> PMID:22585305

Further genes annotated to more specific terms (193):
9030622O22Rik, Abcg1, Abl1, Ace2, Ackr3, Ahr, Aire, Akna, Akr1c21, Alox8, Ampd3, Apoe, Arih2, Asah1, Atf3, Bcl6, Bin3, Bloc1s6, Bmi1, Bpifa1, Bsg, Cacna2d2, Card11, Cav1, Cby1,
Ccr1, Ccr2, Ccr5, Cd163, Cd1d1, Cd44, Cd59a, Cd72, Cebpe, Cftr, Chd2, Cish, Clca1, Clec4d, Clec7a, Cmklr1, Col1a1, Copa, Cox4i2, Coxfa4l3, Crocc, Csf2, Csf2ra, Csf2rb, Ctla4,
Cux1, Cxcr3, Cyba, Dkc1, Dnaaf5, Dnah5, Dpp4, Dtx1, Dusp1, Dusp22, E2f2, E2f3, E2f4, Efs, Enpp3, Fasl, Fbn1, Fcgr2b, Fen1, Ffar2, Foxf1, Foxo3, Gba1, Git2, Gpc3,
Gpr132, Gprasp3, Gprc5a, Hck, Hmox1, Hoxa5, Hps1, Hydin, Ikbke, Ikzf1, Il2, Il22, Il25, Il2ra, Il33, Inpp5d, Jam3, Kif27, Kl, Klrc1, Lat, Lep, Lepr, Lgals3, Lipa,
Lpar2, Lpo, Lta, Ltb4r1, Lyst, Man2a1, Map3k14, Mark2, Mir155, Mir223, Mmp10, Mmp9, Mus81, Myd88, N4bp1, Ncf2, Nckap1l, Ndfip1, Nedd4l, Neil2, Nfe2l2, Nfkb1, Nfkb2, Nfkbiz, Nlrp1a,
Nme5, Npas3, Npc1, Pfdn1, Pip4k2c, Plau, Plaur, Prdx3, Prkdc, Ptpn6, Ptprc, Ptx3, Rag2, Rela, Relb, Rgs3, Rnf128, Rora, Rsph9, Runx1, Runx3, Scara5, Serpinb1a, Sftpa1, Sftpd,
Sh3bp2, Sharpin, Siglecf, Sirt1, Smad9, Spef2, Spta1, Stard7, Stat1, Sting1, Stk36, Tank, Tcra-J, Tgfb1, Thbs1, Timp1, Tk1, Tlr4, Tlr5, Tlr7, Tmprss2, Tnf, Tnfaip8l2, Tnfrsf1a, Tnfrsf1b,
Tomm5, Traf4, Trex1, Trp53, Trp73, Ttll1, Uaca, Ulk4, Upk1a, Usp13, Usp25, Usp38, Vip, Wfdc2, Wipf1, Wwtr1, Zap70, Zmynd10
